# CAPAN1

Organism: Homo sapiens
Source: Harmonizome dataset CCLE Cell Line Gene Expression Profiles
Set type: cell line
Association: gene-cell line associations by differential expression of gene across cell lines
Measurement: gene expression by microarray

High expression (269):
RNASE1, SPINK1, DMBT1, TFF2, SLC6A20, SPIRE2, SAV1, DNAJC7, ACSF2, TK2, MUC4, RETREG3, TMEM51-AS1, FAM169BP, FLNB, CHMP1A, TMEM42, HSD17B2, ALPG, VILL, VIPR1, FNDC11, BAP1, OLFM4, AGFG2,
USP4, GPATCH8, TAAR1, COASY, PDE4C, SDR42E1, CCDC43, CDC42EP4, PLAAT3, POC1A, ACTR8, CXCL5, SLMAP, SPG7, TNFAIP2, TRAK1, SLC16A5, LOC339874, CDK5RAP3, LMTK2, ZNF662, DEFB1, LCN2, ZMIZ2, MRPL10,
SYMPK, CHMP2B, DUOXA2, PLXNB1, CCDC12, ARL14, GORASP1, MUC5AC, REDIC1, UGT1A8, TRIM31, CYSTM1, CCL28, KPNB1, SKAP1, WIPF2, CDK10, UBD, HOTAIRM1, BMP4, ELF3, LRIG1, NMUR2, PPP1R36, GNE,
USP40, KIF13B, LIPC, IFRD2, CPNE7, OPN1SW, SPNS2, PIGR, MYO1E, SLC26A9, COX19, TCF25, CDC42BPA, ANP32D, ALAS1, FBXO34, NMT1, PIEZO1, ERN2, ZDHHC3, CHST4, HINT2, ARPIN, EXOSC7, RFT1,
MOS, MRPL46, AGBL3, P4HTM, TMC5, ANXA11, MLLT6, RNPEPL1, ATXN7L3, IDH1, LINC03040, BECN1, PNKD, RNF39, BTBD16, BPIFB1, GDA, SLC9A8, DIO3OS, SLC52A3, NFKBIZ, EGR4, SULT1C2, DUOX2, LRP5,
SIM2, CGN, HOXB7, CDC42EP2, LRRC1, ATP10B, ZNF592, GCOM1, NT5DC2, MGAT4B, CDC42EP5, LY6S-AS1, TNNC1, CCDC51, DAPK1-IT1, ARHGAP27, SMYD5, SLFN13, TEX56P, UNC5A, SERPINA4, TAF6, SLC25A39, RPP14, ARIH2,
C15orf62, CFB, SPINK5, NIT2, ACBD4, TBL1XR1, TESC, ACAA1, PIH1D1, MACC1, CAPN5, QRICH1, TFG, DNAH2, LINC00174, TMEM51, SPATA1, PPARG, PDHB, MLYCD, PLAT, UBE2Z, DHX8, KCNMB4, JPH3,
TOGARAM1, IP6K1, ZDHHC7, GOLGA4, BCL2L15, AGR3, CFAP69, TBATA, NPEPPS, SLC15A1, CTSE, IL37, CEACAM7, VNN1, TYW5, PNPO, FOXQ1, PLEKHM1, ADAP1, TMEM101, CYBA, ATRIP, SLC46A2, GALC, GHDC,
RPL22L1, LOC284865, DHRS4-AS1, ADCY5, FLJ13224, RALBP1, PEX11G, CARD11, MUC20, TAAR3P, OR2F1, WDR82, LIPH, GOSR1, LOC100131347, PCTP, PILRB, LSG1, TNNI3, POU2AF3, MTNR1A, MCMDC2, PADI1, CCDC152, AGAP11,
S100A5, ANXA10, RARRES1, DMBX1, CAGE1, GNPAT, PPP1R1B, NKIRAS2, NUBPL, TJP3, MINDY2, CNNM1, KRT23, CD47, PRR15, NR1H3, SCRIB, ANKRD40, CHKA, CDKL5, CTDSPL, NDUFS6, KLHDC7B, SGPP2, H2BC21,
ACOXL, MACROD1, COX4I1, ZFP41, PSCA, RNF123, CBX6, ZNF502, ZNF621, ABCC3, MED24, OXSR1, SEMG1, GCNT3, LOC100507642, H2BC5, XDH, STRN4, CPN2

Low expression (318):
MTMR7, GZF1, NAA20, NDUFAF5, LTA, SEC23B, NLRP5, FAM181A, XRN2, AFF4, SVOPL, RWDD1, C5orf24, TXNDC15, ZCCHC10, RIOK2, SKP1, RAPGEF6, UBE2B, CCL18, PRRC1, DDX59, CEP120, SLC14A1, ZUP1,
CNEP1R1, SKIC3, LDHB, CRNKL1, PCDHGC3, VAMP1, DCAF12L2, UGT3A1, ZNF18, CDO1, CD207, BCCIP, NEXN-AS1, LINC00474, FETUB, CDC40, SEC63, LRPAP1, UBR3, TUT4, KIF25, LHX4, DMXL1, HEATR3, TREX2,
EIF2B1, HSPA4, ZC3H7A, HS3ST4, KAT14, BTRC, C11orf21, HINT1, ATG12, CLRN1-AS1, TENT4B, NANP, COLEC12, POU2AF1, WWC2-AS2, EXOC3L1, PHAX, MC5R, OSTM1, APC, AVPR2, ZBTB24, MCM9, PCGF3, ARB2A,
OTOR, INTS12, ECM2, ASF1A, HDAC2, GRIA4, SLF1, STARD8, MS4A5, HAUS3, STX18, GDPD2, USH1G, ITGAL, POLR3F, FLYWCH2, IGHV4-31, SRP19, GOPC, USH2A, FAM193A, SLCO6A1, WDR36, LINC01565, SMIM26,
KRTAP2-4, TUBE1, TRBV24-1, ZNF337, RBBP9, CSRNP2, SNX3, REV3L, SLIT1, GBP5, ARSK, AZU1, RNF4, SMG8, CEP57L1, FAM43B, VSNL1, LOC100506272, PJA2, ZNF853, LOC100130357, ARL5A, CD99L2, TRAV36DV7, NXT1,
MARCHF7, FGF7, PPP2CA, TIGIT, QRSL1, SNRPB2, SLBP, TUBA8, SULF1, MROH2B, CEP350, IFNG, RIPOR2, LOC340017, RHOXF1, MATR3, CLEC4F, ITPRID1, SLC7A10, CASC15, SEC24A, OR1F1, CFAP161, AJAP1, DLL3,
ESF1, INTS13, LYRM7, GPR12, CSNK1G3, LOC339298, CAMLG, ATP13A5, PGBD1, SGTB, DDX3X, PRSS35, HSPB2, LPL, AKAP6, COX7B2, ST8SIA2, KLRB1, C7, P2RY10, DNM1L, SLC13A2, CBLN4, OR5J2, SLC17A8,
LRRN4, LOC729173, GIN1, MAP2K4, LTB4R2, IL2RB, GBP6, PCBP3, PROP1, TMED7, PLPPR4, SYT6, ASMT, LOC100506351, FNIP1, FMOD, ZSCAN23, BTBD6, F13A1, KLHL4, NME4, TAL1, LRWD1, KCNE4, LINC00028,
CHST1, NEURL1, CTNND2, KCTD4, MAB21L1, CDKN2B-AS1, MYT1, CUTC, RABEP1, CUL4B, TCP11, CYLD, LOC200772, CLUL1, LMO1, KIZ, INIP, NAPB, IL12B, SLC60A2, ROBO2, LALBA, TIFAB, RINT1, MCRIP1,
TRAF3IP2-AS1, DPP6, LINC00473, TTLL11, MPHOSPH9, PKHD1, OR2B3, A1BG, MLLT3, OR52D1, FN3K, PCSK1, MACROH2A1, FAT3, GNAT2, RABIF, AWAT1, BRD7, MMP3, KEL, SNX2, GHRH, C5orf15, GPC5, XTBD1,
SLC16A11, INTS7, ERC1, TMEFF2, TNIP2, MTBP, TRDN, CD81, DRD3, SNAP25, RASL11A, ATF1, VSTM4, SRFBP1, RIC1, KIF3A, TBX10, PIGG, OBP2B, PCDHAC1, ARSL, UBE2G1, ATP5ME, RNF215, TOX,
EIF2D, MPPED1, PNLIP, NONO, CCDC172, EFCAB12, ADAMTS6, ARL2BP, BNIP3, SCRN3, FBXL17, YTHDC2, HLA-DQB2, CD164, BARX1, CST5, MMD2, ZKSCAN3, IGHV1-46, SPATA9, IHO1, SLC6A9, LETM1, PPIP5K2, LOC285889,
TMCC2, UVSSA, DIABLO, NDRG3, NCAN, PET117, SP8, ZBED1, ADIG, CFHR2, CLCNKB, DPPA4, SLC25A46, PRDM9, APOBEC3D, SMAP2, CCDC102B, XCR1
